Disease: Bryant-Li-Bhoj neurodevelopmental syndrome 1
Species: Danio rerio
Database: Alliance of Genome Resources disease annotations
Description: A Bryant-Li-Bhoj neurodevelopmental syndrome that is characterized predominantly by moderate to severe global developmental delay with impaired intellectual development, poor or absent speech, and delayed motor milestones and that has material basis in heterozygous mutation in the H3F3A gene on chromosome 1q42.
Identifier: DOID:0051011
Synonyms: BRYLIB1
Parent terms: is a Bryant-Li-Bhoj neurodevelopmental syndrome
Evidence codes: IEA electronic annotation

Associated genes (5):
- h3-3a (H3.3 histone A): implicated via orthology, IEA based on H3-3A (Hsa)
- h3f3b.1 (H3 histone, family 3B.1): implicated via orthology, IEA based on H3-3A (Hsa)
- h3f3c (H3 histone, family 3C): implicated via orthology, IEA based on H3-3A (Hsa)
- h3f3d (H3 histone, family 3D): implicated via orthology, IEA based on H3-3A (Hsa)
- si:ch1073-429i10.3 (si:ch1073-429i10.3): implicated via orthology, IEA based on H3-3A (Hsa)
